# short-rib thoracic dysplasia 10 with or without polydactyly

Organism: Xenopus tropicalis
Source: Alliance of Genome Resources disease annotations
Evidence codes: IEA electronic annotation

An asphyxiating thoracic dystrophy that has material basis in homozygous or compound heterozygous mutation in the IFT172 gene on chromosome 2p23.

Associated genes (1):
- ift172 (intraflagellar transport 172): implicated via orthology, IEA based on IFT172 (Hsa)

Identifier: DOID:0110091
Synonyms: SRTD10
Parent terms: is a asphyxiating thoracic dystrophy; is a autosomal recessive disease
